GO term: hyphal tip polarisome
Species: Candida albicans SC5314
Database: Gene Ontology annotations
Description: Protein complex that has a role in determining cell polarity, found at the tip of a growing fungal hypha.
Identifier: GO:0031562
Parent terms: is a polarisome; part of hyphal tip
Aspect: cellular component
Evidence codes: IDA direct assay

Genes annotated directly (3):
- BUD6 (Bud6p): part of, IDA PMID:15976451
- CDC42 (Rho family GTPase): part of, IDA PMID:15976451
- SPA2 (Spa2p): part of, IDA PMID:15976451
